# NGRN

Organism: Homo sapiens
Source: Enrichr library huMAP
Set type: proteins that physically interact with the named protein or belong to its complex
Resource: http://proteincomplexes.org/

Genes (36):
- MRPL38 (mitochondrial ribosomal protein L38)
- MRPL58 (mitochondrial ribosomal protein L58)
- MRPL14 (mitochondrial ribosomal protein L14)
- MRPL21 (mitochondrial ribosomal protein L21)
- YARS2 (tyrosyl-tRNA synthetase 2)
- MRPL3 (mitochondrial ribosomal protein L3)
- FASTKD2 (FASTK mitochondrial RNA regulator 2)
- RCC1L (RCC1 like)
- MRPL22 (mitochondrial ribosomal protein L22)
- RALY (RALY heterogeneous nuclear ribonucleoprotein)
- MRPL13 (mitochondrial ribosomal protein L13)
- MRPL24 (mitochondrial ribosomal protein L24)
- MRPL50 (mitochondrial ribosomal protein L50)
- MRPL46 (mitochondrial ribosomal protein L46)
- PTCD1 (pentatricopeptide repeat domain 1)
- MRPL27 (mitochondrial ribosomal protein L27)
- IGF2BP2 (insulin like growth factor 2 mRNA binding protein 2)
- MRPL18 (mitochondrial ribosomal protein L18)
- MRPL9 (mitochondrial ribosomal protein L9)
- MRPS18A (mitochondrial ribosomal protein S18A)
- MRPL57 (mitochondrial ribosomal protein L57)
- MRPL47 (mitochondrial ribosomal protein L47)
- MRPL19 (mitochondrial ribosomal protein L19)
- MRPL39 (mitochondrial ribosomal protein L39)
- GADD45GIP1 (GADD45G interacting protein 1)
- MRPL4 (mitochondrial ribosomal protein L4)
- MRPL43 (mitochondrial ribosomal protein L43)
- MRPL28 (mitochondrial ribosomal protein L28)
- MRPL23 (mitochondrial ribosomal protein L23)
- MRPL20 (mitochondrial ribosomal protein L20)
- MTERF3 (mitochondrial transcription termination factor 3)
- MRPL40 (mitochondrial ribosomal protein L40)
- MRPL17 (mitochondrial ribosomal protein L17)
- MRPL41 (mitochondrial ribosomal protein L41)
- MRPL32 (mitochondrial ribosomal protein L32)
- TRUB2 (TruB pseudouridine synthase family member 2)
